GO term: single fertilization
Species: Xenopus laevis
Database: Gene Ontology annotations
Description: The union of male and female gametes to form a zygote.
Identifier: GO:0007338
Parent terms: is a fertilization
Child terms with annotated genes: fusion of sperm to egg plasma membrane involved in single fertilization (1); egg activation (1); sperm-egg recognition (2)
Aspect: biological process
Evidence codes: IEA electronic annotation

Genes annotated directly (1):
- spam1.L (sperm adhesion molecule 1 (PH-20 hyaluronidase, zona pellucida binding) L homeolog): acts upstream of or within, IEA

Further genes annotated to more specific terms (3):
- spa17.S (sperm autoantigenic protein 17 S homeolog)
- zp2.L (zzona pellucida glycoprotein 2 L homeolog)
- zpbp2.L (zona pellucida binding protein 2 L homeolog)
